Reactions Specific To Complex N-glycan Synthesis Pathway R-HSA-975578
Homo sapiens, Enrichr library Reactome 2022

Set type: genes taking part in a curated pathway
Resource: https://reactome.org/download-data

Genes (10):
CHGA, CHST10, CHST8, FUCA1, FUT3, FUT8, LHB, MAN2A1, MAN2A2, MOGAT2
